Organism: Mus musculus
Source: MSigDB 2026.2.Mm, GO biological process

Members (58):
Poglut1, Ust, Hs3st6, Hs3st4, Extl1, Ctnnb1, Slc35d1, Angpt1, Poglut3, Tm9sf2, Pxylp1, Tcf7l2, Chsy3, B3gat1, Ndst1, Hs6st1, Igf1, Chst14, Csgalnact2, Ndst3, Poglut2, Galnt3, Extl3, Chsy1, B3gat3,
Slc35d2, Hs3st1, Lipc, Chpf2, B3galt6, Hs6st2, Xylt2, Ndst2, Ext1, Ext2, Chst7, Slc35b2, Chst11, Ndst4, Hs3st5, Ugdh, Xylt1, Slc10a7, Csgalnact1, Cytl1, Hs3st3b1, Hs3st2, Hs3st3a1, B3gat2, Chpf,
Hs6st3, Hs2st1, Chst12, Dse, Chst13, Vangl2, Glce, Chst3

Set: GOBP_PROTEIN_O_LINKED_GLYCOSYLATION_VIA_XYLOSE
protein O-linked glycosylation via xylose
Exact source: GO:0180064
